Clopidogrel bisulfate
Homo sapiens, DSigDB

Evidence: text mining of abstracts

Genes named with it (66):
- ACACA (acetyl-CoA carboxylase alpha): PMID 21447430, 21719452, 21988922, 23268703, 21701635, 22075236
- ACE (angiotensin I converting enzyme): PMID 20354221, 21982663, 20334804, 23130153, 19185934, 24776465
- ACIN1 (apoptotic chromatin condensation inducer 1): PMID 20947374, 20738445, 20874673, 20426498, 20170841, 20050853
- ACKR5 (atypical chemokine receptor 5): PMID 21498913, 20644943, 20446946, 22001104, 20728084, 23952051
- ADAMTS13 (ADAM metallopeptidase with thrombospondin type 1 motif 13): PMID 22450533, 23111862, 22790639, 24453831, 24303458, 20335786
- ADCY8 (adenylate cyclase 8): PMID 20966167, 21586365, 20595015, 20858171, 24745016, 21287353
- ARSA (arylsulfatase A): PMID 20424540, 23136102, 21907949, 21919555, 23195914, 22568050
- ATM (ATM serine/threonine kinase): PMID 22568050, 25021884, 23485835, 25021883, 22682873, 22682873
- ATP4A (ATPase H+/K+ transporting subunit alpha): PMID 22190530, 20456741, 20479661, 21806563, 20659222, 22198703
- ATP8A2 (ATPase phospholipid transporting 8A2): PMID 24762247, 22306816, 23093496, 20195827, 21946947, 23167304
- BEST1 (bestrophin 1): PMID 24225199, 21840155, 20676796, 24136585, 21681279, 23023302
- CAD (carbamoyl-phosphate synthetase 2, aspartate transcarbamylase, and dihydroorotase): PMID 21459271, 23056288, 22503564, 19232444, 21841343, 20730065
- CD40LG (CD40 ligand): PMID 20492465, 22661187, 22137075, 20586923, 24388620, 20736449
- CDT1 (chromatin licensing and DNA replication factor 1): PMID 22209339, 22624833, 24088005, 23364775, 23462555, 22153531
- CROT (carnitine O-octanoyltransferase): PMID 24087993, 20839914, 22293119, 19920055, 24170778
- CYGB (cytoglobin): PMID 20877456, 20425476, 19347265, 21803320, 21917683, 20471192
- CYP2B6 (cytochrome P450 family 2 subfamily B member 6): PMID 20208389, 23355205, 22830954, 21209232, 23381968, 21296219
- CYP2C8 (cytochrome P450 family 2 subfamily C member 8): PMID 20877456, 21075428, 22588608, 23537811, 23670120, 21718233
- CYREN (cell cycle regulator of NHEJ): PMID 22577603, 23364958, 22242721, 21990537, 23789678, 22535273
- DDR2 (discoidin domain receptor tyrosine kinase 2): PMID 21704806, 21073667, 21948719, 20486727, 22313346, 22329616
- DES (desmin): PMID 21924575, 24322887, 20882655, 24627416, 22075236, 24822103
- DLD (dihydrolipoamide dehydrogenase): PMID 22851059, 22041644, 21146675, 21988922, 20966600, 20621513
- DUSP8 (dual specificity phosphatase 8): PMID 20170822, 21423686, 23340097, 24293976, 22424855
- F3 (coagulation factor III, tissue factor): PMID 21241972, 24043321, 22646071, 23619701, 20529097, 20196517
- F9 (coagulation factor IX): PMID 22309046, 23135379, 23064666, 21551462, 21640216, 21231856
- FABP6 (fatty acid binding protein 6): PMID 24437181, 23834376, 22371053, 19703819, 23810503, 22028352
- HBB (hemoglobin subunit beta): PMID 21147584, 20502223, 21315226, 20061339, 23386254, 24682494
- HLP (hyperkeratosis lenticularis perstans): PMID 22243420, 23773422, 23400261, 19687016, 22990067, 21834799
- HP (haptoglobin): PMID 23328965, 23971791, 24890530, 20642320, 21221715, 24136466
- ICAM1 (intercellular adhesion molecule 1): PMID 23039797, 21688134, 20133375, 22001104, 23952051
- IGLL1 (immunoglobulin lambda like polypeptide 1): PMID 23601577, 21696537, 21924759, 23886632, 21386857, 23351270
- IGLL2P (immunoglobulin lambda like polypeptide 2, pseudogene): PMID 20526388, 21919956, 19712984, 20650435, 24161142
- IGLL3P (immunoglobulin lambda like polypeptide 3, pseudogene): PMID 21571492, 23192851, 20732491, 20451242, 21924759, 20458439
- IL10 (interleukin 10): PMID 20873239, 22189756, 22189756, 22028806, 22897925, 23861957
- IL6 (interleukin 6): PMID 21498913, 21084246, 21084246, 21073332, 21073332, 21602258
- INS (insulin): PMID 22795712, 20233976, 21822392, 20230539, 20802246, 20118153
- IRF6 (interferon regulatory factor 6): PMID 24142066, 25061708, 20720514, 24922791, 21237253
- KAT5 (lysine acetyltransferase 5): PMID 22624833, 22462746, 23346768, 22368149, 22285300, 21527445
- MMEL1 (membrane metalloendopeptidase like 1): PMID 22144668, 22188544, 21613806, 21085001, 23245937, 22503564
- MPO (myeloperoxidase): PMID 23248405, 22651985, 25020635, 20394040, 23499857
- NFKBIL1 (NFKB inhibitor like 1): PMID 22382501, 23036280, 24636047, 23686351, 22380001, 23652407
- P2RY12 (purinergic receptor P2Y12): PMID 24437181, 21716274, 21831410, 22996695, 24088127, 23940995
- P2RY2 (purinergic receptor P2Y2): PMID 20926753, 20873965, 21138823, 20846600, 21237322, 21067313
- PDE1B (phosphodiesterase 1B): PMID 22659587, 22672107, 21153029, 24984214, 24107485, 23476040
- PF4V1 (platelet factor 4 variant 1): PMID 24665827, 24665827, 22614874, 22614874, 24433307, 22028806
- PHETA1 (PH domain containing endocytic trafficking adaptor 1): PMID 22513142, 23111421, 23111421, 22504157, 22504157, 23275066
- PLA2G15 (phospholipase A2 group XV): PMID 23735342, 20124733, 20363764, 20107305, 23474908, 20007979
- PLAT (plasminogen activator, tissue type): PMID 20516378, 23726849, 21406646, 23352679, 19912320, 23454910
- PLXNA3 (plexin A3): PMID 20883388, 21784392, 20858862, 20179285, 21310311, 21783169
- PON2 (paraoxonase 2): PMID 22089343, 22520065, 23346768, 21527445, 21170047, 21972404
- PPIG (peptidylprolyl isomerase G): PMID 22166969, 19712984, 20651323, 19636246, 22724417, 24636047
- PR@: PMID 24336898, 19914687, 22425260, 24555950, 22819265, 24856643
- PRSS53 (serine protease 53): PMID 20462345, 21386709, 24636047, 23686351, 23991737, 24088127
- PTGS1 (prostaglandin-endoperoxide synthase 1): PMID 23212718, 21591982, 21591982, 22918738, 21505714, 22119155
- SERPINA5 (serpin family A member 5): PMID 20197594, 20124733, 21875778, 21239075, 22186968, 22619259
- SERPINB2 (serpin family B member 2): PMID 23404518, 20087372, 20508517, 20137761, 22897925, 21829057
- SLC52A2 (solute carrier family 52 member 2): PMID 24513044, 21484092, 22428607, 22166712, 23041015
- SLC6A3 (solute carrier family 6 member 3): PMID 24694769, 22727963, 23884111, 23106905, 21345843, 21857144
- TAT (tyrosine aminotransferase): PMID 23890573, 24694769, 22727963, 23106905, 23652062, 21345843
- TFRC (transferrin receptor): PMID 21607650, 23190065, 20962655, 24148324, 20947374, 20947374
- TNF (tumor necrosis factor): PMID 22171488, 21498913, 21153029, 24922791, 24469880, 24758255
- TRAPPC9 (trafficking protein particle complex subunit 9): PMID 22371626, 23351270, 22683020, 21340529, 21630270, 23908332
- VASP (vasodilator stimulated phosphoprotein): PMID 21538380, 22273694, 20142119, 22144668, 22188544, 20148735
- VWF (von Willebrand factor): PMID 23139119, 22086230, 21655675, 21078615, 24781842, 24781842
- WDTC1 (WD and tetratricopeptide repeats 1): PMID 20452655, 21212570, 22198802, 21799401, 20224050, 19176251
- ZNF160 (zinc finger protein 160): PMID 21215565, 22577603, 23375610, 22989428, 20502410, 21982183
